Curated Gene Ontology annotations of one organism (part 5 of 5)
Evidence codes: EXP inferred from experiment; IC inferred by curator; IDA direct assay; IEP expression pattern; IMP mutant phenotype; IPI physical interaction; ISS sequence or structural similarity; NAS non-traceable author statement; TAS traceable author statement

positive regulation of cytokinesis (biological process, GO:0032467)
- PKP4: involved in, ISS

positive regulation of defense response to bacterium (biological process, GO:1900426)
- GRN: involved in, ISS

positive regulation of eating behavior (biological process, GO:1904000)
- NPY: involved in, IDA PMID:11959807
- NPY1R (Neuropeptide Y receptor type 1): involved in, IDA PMID:11959807

positive regulation of endothelial cell migration (biological process, GO:0010595)
- GRN: involved in, ISS
- VEGFA: involved in, ISS

positive regulation of endothelial cell proliferation (biological process, GO:0001938)
- TGFBR1: involved in, ISS
- VEGFA: involved in, ISS
- A3RL34: involved in, ISS

positive regulation of epidermal growth factor receptor signaling pathway (biological process, GO:0045742)
- TGFB1: acts upstream of, ISS

positive regulation of epithelial cell migration (biological process, GO:0010634)
- TGFB2: involved in, ISS

positive regulation of epithelial cell proliferation (biological process, GO:0050679)
- GRN: involved in, ISS
- C5AR1: involved in, ISS

positive regulation of epithelial to mesenchymal transition (biological process, GO:0010718)
- TGFB2: involved in, ISS
- TGFB1: involved in, ISS

positive regulation of fibroblast migration (biological process, GO:0010763)
- TGFB1: involved in, ISS

positive regulation of fibroblast proliferation (biological process, GO:0048146)
- GAS6: involved in, ISS

positive regulation of focal adhesion assembly (biological process, GO:0051894)
- VEGFA: involved in, ISS

positive regulation of gene expression (biological process, GO:0010628)
- RAMP2: involved in, ISS
- TGFBR1: involved in, ISS
- GAS6: involved in, ISS
- ACTG1: involved in, ISS (has input UniProtKB:E1C3A6)
- HMGB2: involved in, ISS
- ACTA1: involved in, ISS (has input UniProtKB:E1C3A6)
- ACTA2: involved in, ISS (has input UniProtKB:E1C3A6)
- TGFB1: involved in, ISS
- ACTC1: involved in, ISS (has input UniProtKB:E1C3A6)

positive regulation of glomerular filtration (biological process, GO:0003104)
- GAS6: involved in, ISS

positive regulation of glycogen biosynthetic process (biological process, GO:0045725)
- IGF1: involved in, ISS

positive regulation of growth hormone receptor signaling pathway (biological process, GO:0060399)
- MBD5: involved in, ISS

positive regulation of heart contraction (biological process, GO:0045823)
- TGFB2: involved in, ISS

positive regulation of inflammatory response to wounding (biological process, GO:0106016)
- GRN: involved in, ISS

positive regulation of integrin biosynthetic process (biological process, GO:0045726)
- TGFB2: acts upstream of, ISS

positive regulation of interleukin-17 production (biological process, GO:0032740)
- TGFB1: involved in, ISS

positive regulation of interleukin-4 production (biological process, GO:0032753)
- FCER1G: involved in, ISS

positive regulation of interleukin-6 production (biological process, GO:0032755)
- NOS2: involved in, ISS

positive regulation of interleukin-8 production (biological process, GO:0032757)
- NOS2: involved in, ISS

positive regulation of intrinsic apoptotic signaling pathway (biological process, GO:2001244)
- TP53: involved in, ISS
- BAX: involved in, ISS

positive regulation of isotype switching to IgA isotypes (biological process, GO:0048298)
- TGFB1: involved in, ISS

positive regulation of lens fiber cell differentiation (biological process, GO:1902748)
- FGF2: involved in, ISS

positive regulation of lipid catabolic process (biological process, GO:0050996)
- SCT: involved in, ISS
- ADRB3: involved in, ISS

positive regulation of lipid storage (biological process, GO:0010884)
- C3: involved in, ISS

positive regulation of lipophagy (biological process, GO:1904504)
- Adrb2: involved in, ISS

positive regulation of lysosome organization (biological process, GO:1905673)
- GRN: involved in, ISS

positive regulation of membrane repolarization during ventricular cardiac muscle cell action potential (biological process, GO:1905026)
- NOS1AP: acts upstream of, IMP PMID:18337493

positive regulation of microglia differentiation (biological process, GO:0014008)
- TGFB1: involved in, ISS

positive regulation of microglial cell mediated cytotoxicity (biological process, GO:1904151)
- ITGAM: involved in, ISS

positive regulation of mitochondrial depolarization (biological process, GO:0051901)
- MLLT11: involved in, ISS

positive regulation of mitotic cell cycle (biological process, GO:0045931)
- APP: involved in, ISS

positive regulation of natural killer cell differentiation (biological process, GO:0032825)
- GAS6: involved in, ISS

positive regulation of neurogenesis (biological process, GO:0050769)
- OPRM1: involved in, ISS

positive regulation of neuron apoptotic process (biological process, GO:0043525)
- TGFB2: involved in, ISS
- BAX: involved in, ISS
- GRN: involved in, ISS

positive regulation of ossification (biological process, GO:0045778)
- BMP2: involved in, ISS

positive regulation of osteoblast differentiation (biological process, GO:0045669)
- OXTR: involved in, ISS

positive regulation of peptide hormone secretion (biological process, GO:0090277)
- GRP: involved in, ISS

positive regulation of peptidyl-tyrosine phosphorylation (biological process, GO:0050731)
- IL15: involved in, ISS

positive regulation of phagocytosis (biological process, GO:0050766)
- AHSG: involved in, ISS
- APOA1: involved in, ISS
- GAS6: involved in, ISS
- IL15: involved in, ISS

positive regulation of phosphatase activity (biological process, GO:0010922)
- BMP2: involved in, ISS

positive regulation of phosphatidylinositol 3-kinase/protein kinase B signal transduction (biological process, GO:0051897)
- TGFB2: involved in, ISS
- CD19: involved in, ISS
- GAS6: involved in, ISS
- FSHR: involved in, ISS

positive regulation of phosphatidylinositol biosynthetic process (biological process, GO:0010513)
- A3RL34: involved in, ISS

positive regulation of phospholipase C-activating G protein-coupled receptor signaling pathway (biological process, GO:1900738)
- GRP: involved in, ISS

positive regulation of phospholipid efflux (biological process, GO:1902995)
- APOA1: involved in, ISS

positive regulation of podocyte apoptotic process (biological process, GO:1904635)
- PLA2G1B: involved in, ISS

positive regulation of potassium ion transmembrane transport (biological process, GO:1901381)
- NOS1AP: acts upstream of, IMP (occurs in regular ventricular cardiac myocyte) PMID:18337493

positive regulation of protein export from nucleus (biological process, GO:0046827)
- GAS6: involved in, ISS

positive regulation of protein folding (biological process, GO:1903334)
- GRN: involved in, ISS

positive regulation of protein import into nucleus (biological process, GO:0042307)
- TGFB1: involved in, ISS

positive regulation of protein kinase activity (biological process, GO:0045860)
- GAS6: involved in, ISS (has input UniProtKB:P30530)

positive regulation of protein localization to cell cortex (biological process, GO:1904778)
- GNAI1: involved in, ISS

positive regulation of protein localization to nucleus (biological process, GO:1900182)
- EDN1: involved in, ISS

positive regulation of protein localization to plasma membrane (biological process, GO:1903078)
- RAMP3: involved in, ISS

positive regulation of protein metabolic process (biological process, GO:0051247)
- TGFB1: involved in, ISS

positive regulation of protein phosphorylation (biological process, GO:0001934)
- C3: involved in, ISS
- BMP2: involved in, ISS
- GAS6: involved in, ISS
- VEGFA: involved in, ISS
- RAC1: involved in, ISS
- FGF2: involved in, ISS

positive regulation of protein processing in phagocytic vesicle (biological process, GO:1903923)
- MYH9: involved in, ISS (has input collagen type I trimer)

positive regulation of protein secretion (biological process, GO:0050714)
- TGFB2: involved in, ISS
- TGFB1: involved in, ISS

positive regulation of protein-containing complex assembly (biological process, GO:0031334)
- TGFB1: involved in, ISS
- BAX: involved in, ISS

positive regulation of release of cytochrome c from mitochondria (biological process, GO:0090200)
- BAX: involved in, ISS
- MLLT11: involved in, ISS

positive regulation of release of sequestered calcium ion into cytosol (biological process, GO:0051281)
- CD19: involved in, ISS
- Thy-1: involved in, ISS

positive regulation of respiratory gaseous exchange (biological process, GO:1903942)
- GRP: involved in, ISS

positive regulation of sprouting angiogenesis (biological process, GO:1903672)
- FGF2: involved in, ISS

positive regulation of steroid biosynthetic process (biological process, GO:0010893)
- CGA: involved in, ISS

positive regulation of stress fiber assembly (biological process, GO:0051496)
- ARHGEF15: involved in, ISS

positive regulation of stress-activated MAPK cascade (biological process, GO:0032874)
- TGFB2: involved in, ISS

positive regulation of superoxide anion generation (biological process, GO:0032930)
- TGFB1: involved in, ISS

positive regulation of synaptic transmission, glutamatergic (biological process, GO:0051968)
- CCL2: involved in, ISS

positive regulation of timing of catagen (biological process, GO:0051795)
- TGFB2: involved in, ISS

positive regulation of transcription by RNA polymerase II (biological process, GO:0045944)
- TP53: involved in, ISS
- BMP2: involved in, ISS
- TGFB1: involved in, ISS
- TFE3: involved in, ISS
- MITF (BHLH domain-containing protein): involved in, ISS
- NR3C1: involved in, ISS
- IL10: involved in, ISS
- PPARGC1A: involved in, ISS

positive regulation of transforming growth factor beta receptor signaling pathway (biological process, GO:0030511)
- FLCN: involved in, ISS

positive regulation of type I interferon production (biological process, GO:0032481)
- GAPDH: involved in, ISS

positive regulation of type II interferon production (biological process, GO:0032729)
- FADD: involved in, ISS
- IL1B: involved in, ISS

positive regulation of uterine smooth muscle contraction (biological process, GO:0070474)
- OXTR: involved in, ISS

positive regulation of vascular permeability (biological process, GO:0043117)
- PDE2A: involved in, ISS

potassium ion transmembrane transport (biological process, GO:0071805)
- KCNK2: involved in, ISS
- KCNK1: involved in, ISS

potassium ion transport (biological process, GO:0006813)
- KCNJ2: involved in, ISS

presynaptic modulation of chemical synaptic transmission (biological process, GO:0099171)
- ABCC8 (ATP-binding cassette sub-family C member 8): involved in, IDA (occurs in striatum) PMID:13679582; involved in, EXP (occurs in striatum) PMID:13679582

progesterone metabolic process (biological process, GO:0042448)
- CYP17A1: involved in, ISS

prostaglandin biosynthetic process (biological process, GO:0001516)
- PTGS2: involved in, ISS

prostaglandin metabolic process (biological process, GO:0006693)
- GSTM1: involved in, ISS
- HPGD: involved in, ISS
- ACOX1: involved in, ISS
- Ptgr1: involved in, IDA PMID:11733004

prostaglandin secretion (biological process, GO:0032310)
- NOS2: involved in, ISS

protein autophosphorylation (biological process, GO:0046777)
- SLK: involved in, ISS

protein folding (biological process, GO:0006457)
- CRTAP: involved in, ISS
- PPIB: involved in, ISS

protein homotetramerization (biological process, GO:0051289)
- KCNJ2: involved in, ISS
- Trpv1: involved in, ISS

protein import into peroxisome matrix (biological process, GO:0016558)
- PEX5: involved in, ISS

protein import into peroxisome matrix, receptor recycling (biological process, GO:0016562)
- PEX5: involved in, ISS

protein import into peroxisome matrix, substrate release (biological process, GO:0044721)
- PEX5: involved in, ISS

protein import into peroxisome matrix, translocation (biological process, GO:0016561)
- PEX5: involved in, ISS

protein localization to cell cortex (biological process, GO:0072697)
- ILK: involved in, ISS

protein localization to microtubule (biological process, GO:0035372)
- CRIPT: involved in, ISS

protein localization to plasma membrane (biological process, GO:0072659)
- RAMP2: involved in, ISS
- GAS6: involved in, ISS

protein phosphorylation (biological process, GO:0006468)
- GAS6: involved in, ISS

protein stabilization (biological process, GO:0050821)
- APOA1: involved in, ISS
- GRN: involved in, ISS
- GAPDH: involved in, ISS

protein sumoylation (biological process, GO:0016925)
- SUMO1 (Ubiquitin-like domain-containing protein): involved in, ISS

protein targeting to peroxisome (biological process, GO:0006625)
- PEX5: involved in, ISS

protein tetramerization (biological process, GO:0051262)
- PEX5: involved in, ISS

protein transport (biological process, GO:0015031)
- RAMP2: involved in, ISS

proteoglycan biosynthetic process (biological process, GO:0030166)
- BMPR1B: involved in, ISS

proteolysis (biological process, GO:0006508)
- F9: involved in, ISS
- BACE1: involved in, ISS

quinone catabolic process (biological process, GO:1901662)
- CRYZ: involved in, IDA PMID:1370456

reactive oxygen species metabolic process (biological process, GO:0072593)
- SOD1: involved in, ISS

receptor catabolic process (biological process, GO:0032801)
- TGFB1: involved in, ISS

receptor guanylyl cyclase signaling pathway (biological process, GO:0007168)
- NPPA: involved in, ISS

receptor internalization (biological process, GO:0031623)
- RAMP2: involved in, ISS
- FCER1G: involved in, ISS

receptor-mediated endocytosis (biological process, GO:0006898)
- Adrb2: involved in, ISS

receptor-mediated virion attachment to host cell (biological process, GO:0046813)
- GAS6: involved in, ISS in interaction with taxon 10245

regulation of B cell activation (biological process, GO:0050864)
- CD19: involved in, ISS

regulation of B cell receptor signaling pathway (biological process, GO:0050855)
- CD19: involved in, ISS

regulation of NMDA receptor activity (biological process, GO:2000310)
- OPRM1: involved in, ISS

regulation of Rho protein signal transduction (biological process, GO:0035023)
- PKP4: involved in, ISS

regulation of TOR signaling (biological process, GO:0032006)
- FLCN: involved in, ISS

regulation of actin cytoskeleton organization (biological process, GO:0032956)
- SLC4A2: involved in, ISS

regulation of action potential firing rate (biological process, GO:0099605)
- KCNK9: involved in, ISS

regulation of aldosterone biosynthetic process (biological process, GO:0032347)
- CLCN2: involved in, ISS

regulation of appetite (biological process, GO:0032098)
- SCT: involved in, ISS

regulation of blood pressure (biological process, GO:0008217)
- RAMP2: involved in, ISS
- PTGS2: involved in, ISS
- SOD1: involved in, ISS
- NPPA: involved in, ISS

regulation of bone resorption (biological process, GO:0045124)
- SLC4A2: involved in, ISS

regulation of brood size (biological process, GO:0060378)
- TEKT3: acts upstream of positive effect, ISS

regulation of calcium ion transmembrane transport via high voltage-gated calcium channel (biological process, GO:1902514)
- NOS1AP: acts upstream of, IMP (occurs in regular ventricular cardiac myocyte) PMID:18337493

regulation of cardiac muscle cell action potential (biological process, GO:0098901)
- NOS1AP: involved in, IMP PMID:18337493

regulation of cardiac muscle contraction by regulation of the release of sequestered calcium ion (biological process, GO:0010881)
- CACNA1C: involved in, ISS

regulation of cell migration (biological process, GO:0030334)
- SLK: involved in, ISS
- RAC1: involved in, ISS

regulation of cell population proliferation (biological process, GO:0042127)
- TGFB2: involved in, ISS

regulation of cell shape (biological process, GO:0008360)
- P2RY1: involved in, ISS

regulation of cholesterol metabolic process (biological process, GO:0090181)
- FMO5: involved in, ISS

regulation of circadian rhythm (biological process, GO:0042752)
- PPARA: involved in, ISS

regulation of cytokine production involved in inflammatory response (biological process, GO:1900015)
- NOS2: involved in, ISS

regulation of epithelial to mesenchymal transition (biological process, GO:0010717)
- TGFBR1: involved in, ISS

regulation of focal adhesion assembly (biological process, GO:0051893)
- SLK: involved in, ISS

regulation of gastric acid secretion (biological process, GO:0060453)
- KCNQ1: involved in, ISS

regulation of gene expression (biological process, GO:0010468)
- TGFBR1: involved in, ISS
- MEGF8: involved in, ISS (results in morphogenesis of ophthalmic nerve)

regulation of inflammatory response (biological process, GO:0050727)
- AHSG: involved in, ISS

regulation of insulin secretion (biological process, GO:0050796)
- GCG: involved in, ISS
- CCL5: involved in, ISS

regulation of interleukin-8 production (biological process, GO:0032677)
- CRP (C-reactive protein): involved in, ISS

regulation of membrane potential (biological process, GO:0042391)
- KCNJ13: involved in, ISS

regulation of mitochondrial membrane potential (biological process, GO:0051881)
- BAX: involved in, ISS
- SOD1: involved in, ISS

regulation of mitotic spindle organization (biological process, GO:0060236)
- GNAI1: involved in, ISS

regulation of multicellular organism growth (biological process, GO:0040014)
- SOD1: involved in, ISS
- APP: involved in, ISS
- MBD5: involved in, ISS

regulation of muscle cell differentiation (biological process, GO:0051147)
- IGF2: involved in, ISS

regulation of neurogenesis (biological process, GO:0050767)
- HMGB2: involved in, ISS

regulation of neuroinflammatory response (biological process, GO:0150077)
- PTGS2: involved in, ISS

regulation of neuron apoptotic process (biological process, GO:0043523)
- SIGMAR1: involved in, ISS

regulation of neutrophil activation (biological process, GO:1902563)
- PLA2G2A: involved in, ISS

regulation of postsynaptic density protein 95 clustering (biological process, GO:1902897)
- CRIPT: involved in, ISS

regulation of pro-B cell differentiation (biological process, GO:2000973)
- FLCN: involved in, ISS

regulation of prostaglandin catabolic process (biological process, GO:1905828)
- HPGD: involved in, ISS

regulation of resting membrane potential (biological process, GO:0060075)
- KCNK9: involved in, ISS
- KCNK1: involved in, ISS

regulation of saliva secretion (biological process, GO:0046877)
- OPRK1: involved in, ISS

regulation of sensory perception of pain (biological process, GO:0051930)
- ACP3: involved in, ISS (part of detection of temperature stimulus involved in sensory perception of pain)

regulation of signaling receptor activity (biological process, GO:0010469)
- CGA: involved in, ISS

regulation of stem cell proliferation (biological process, GO:0072091)
- HMGB2: involved in, ISS

regulation of synapse structure or activity (biological process, GO:0050803)
- APP: involved in, ISS

regulation of synaptic plasticity (biological process, GO:0048167)
- SCT: involved in, ISS
- OXTR: involved in, ISS

regulation of thalamus size (biological process, GO:0090067)
- SLC6A4: involved in, ISS

regulation of the force of heart contraction (biological process, GO:0002026)
- SLC8A1: involved in, IC (occurs in cardiac muscle cell) PMID:2348872

regulation of transcription by RNA polymerase II (biological process, GO:0006357)
- SOD2: involved in, ISS

regulation of transforming growth factor beta2 production (biological process, GO:0032909)
- TGFB2: involved in, ISS

regulation of translation (biological process, GO:0006417)
- APP: involved in, ISS

regulation of triglyceride biosynthetic process (biological process, GO:0010866)
- C3: involved in, ISS

regulation of ventricular cardiac muscle cell membrane repolarization (biological process, GO:0060307)
- NOS1AP: involved in, IMP PMID:18337493

relaxation of cardiac muscle (biological process, GO:0055119)
- SLC8A1: involved in, IC (occurs in cardiac muscle cell) PMID:2348872

relaxation of muscle (biological process, GO:0090075)
- PVALB: involved in, ISS
- P2RY1: involved in, IMP PMID:18048695

relaxation of vascular associated smooth muscle (biological process, GO:0060087)
- SOD1: involved in, ISS

release of cytochrome c from mitochondria (biological process, GO:0001836)
- BAX: involved in, ISS

release of matrix enzymes from mitochondria (biological process, GO:0032976)
- BAX: involved in, ISS

release of sequestered calcium ion into cytosol (biological process, GO:0051209)
- A3RL34: involved in, ISS

removal of superoxide radicals (biological process, GO:0019430)
- NQO1: involved in, ISS
- SOD1: involved in, ISS

renal absorption (biological process, GO:0070293)
- KCNQ1: involved in, ISS

respiratory electron transport chain (biological process, GO:0022904)
- PPARGC1A: involved in, ISS

response to UV-A (biological process, GO:0070141)
- CCND1: involved in, ISS

response to activity (biological process, GO:0014823)
- GCG: involved in, ISS

response to antibiotic (biological process, GO:0046677)
- HSP90AA1: involved in, ISS

response to axon injury (biological process, GO:0048678)
- APOD: involved in, ISS
- SOD1: involved in, ISS

response to capsazepine (biological process, GO:1901594)
- Trpv1: involved in, ISS

response to cholesterol (biological process, GO:0070723)
- TGFB1: involved in, ISS

response to cold (biological process, GO:0009409)
- HSPD1 (60 kDa heat shock protein, mitochondrial): involved in, ISS
- HSP90AA1: involved in, ISS

response to copper ion (biological process, GO:0046688)
- IL1A: involved in, ISS

response to endoplasmic reticulum stress (biological process, GO:0034976)
- CFTR: involved in, ISS

response to estradiol (biological process, GO:0032355)
- TGFB1: involved in, ISS

response to ethanol (biological process, GO:0045471)
- SOD1: involved in, ISS

response to glucocorticoid (biological process, GO:0051384)
- IL10: involved in, ISS

response to growth hormone (biological process, GO:0060416)
- AKT1 (non-specific serine/threonine protein kinase): involved in, ISS

response to heat (biological process, GO:0009408)
- HSP90AA1: involved in, ISS
- CKM: involved in, ISS
- SOD1: involved in, ISS

response to hydrogen peroxide (biological process, GO:0042542)
- SOD1: involved in, ISS

response to insulin-like growth factor stimulus (biological process, GO:1990418)
- AKT1: involved in, ISS

response to light stimulus (biological process, GO:0009416)
- Gnat1: involved in, ISS (part of pinealocyte; part of pineal body)

response to lipopolysaccharide (biological process, GO:0032496)
- HMGB2: involved in, ISS

response to molecule of bacterial origin (biological process, GO:0002237)
- IL10: involved in, ISS

response to muscle activity (biological process, GO:0014850)
- PPARGC1A: involved in, ISS

response to nutrient levels (biological process, GO:0031667)
- SCT: involved in, ISS

response to progesterone (biological process, GO:0032570)
- TGFB2: involved in, ISS
- TGFB1: involved in, ISS

response to reactive oxygen species (biological process, GO:0000302)
- APOD: involved in, ISS

response to superoxide (biological process, GO:0000303)
- SOD1: involved in, ISS

response to toxic substance (biological process, GO:0009636)
- Q8VHR7: involved in, ISS
- BAX: involved in, ISS

response to wounding (biological process, GO:0009611)
- TGFB2: involved in, ISS
- TGFB1: involved in, ISS

retina homeostasis (biological process, GO:0001895)
- SOD1: involved in, ISS

retinal cone cell development (biological process, GO:0046549)
- Thy-1: involved in, ISS

retinol metabolic process (biological process, GO:0042572)
- CYP1A2: involved in, ISS
- CYP1A1: involved in, ISS

ribosomal small subunit biogenesis (biological process, GO:0042274)
- RPS27A: involved in, ISS

salivary gland morphogenesis (biological process, GO:0007435)
- TGFB2: involved in, ISS
- TGFB1: involved in, ISS

sarcomere organization (biological process, GO:0045214)
- ACTN1: involved in, ISS (occurs in skeletal muscle myoblast)

semaphorin-plexin signaling pathway (biological process, GO:0071526)
- ARHGDIA: involved in, ISS

sensory perception of pain (biological process, GO:0019233)
- OPRM1: involved in, ISS
- CCL2: involved in, ISS
- OPRK1: involved in, ISS
- OPRL1: involved in, ISS

sensory perception of sound (biological process, GO:0007605)
- P2RX2: involved in, ISS
- BIRC5: involved in, IEP PMID:21364656; involved in, IEP PMID:20627126
- SOD1: involved in, ISS

serotonin uptake (biological process, GO:0051610)
- SLC6A4: involved in, ISS

signal transduction (biological process, GO:0007165)
- TGFB2: involved in, ISS
- GAS6: involved in, ISS
- PLPP1: involved in, ISS

signaling (biological process, GO:0023052)
- TGFB2: involved in, ISS

skeletal muscle fiber development (biological process, GO:0048741)
- ACTN1: involved in, ISS (occurs in skeletal muscle myoblast)

skeletal muscle satellite cell migration (biological process, GO:1902766)
- RHOA (Ras homolog family member A): involved in, ISS
- RHOC (Ras homolog family member C): involved in, ISS

social behavior (biological process, GO:0035176)
- OXTR: involved in, ISS

sodium ion homeostasis (biological process, GO:0055078)
- SCNN1A: involved in, ISS

sodium ion transmembrane transport (biological process, GO:0035725)
- SCNN1A: involved in, ISS
- KCNK1: involved in, ISS
- SLC8A1: involved in, ISS

sodium ion transport (biological process, GO:0006814)
- Q8VHR7: involved in, ISS

sperm capacitation (biological process, GO:0048240)
- CFTR: involved in, ISS

spermatid development (biological process, GO:0007286)
- ACRBP: involved in, ISS

spermatogenesis (biological process, GO:0007283)
- SOD1: involved in, ISS

sphingosine metabolic process (biological process, GO:0006670)
- NAAA: involved in, ISS
- PLPP1: involved in, ISS

spleen development (biological process, GO:0048536)
- FADD: involved in, ISS

sprouting angiogenesis (biological process, GO:0002040)
- RAMP2: involved in, ISS

steroid metabolic process (biological process, GO:0008202)
- CYP17A1: involved in, ISS

sulfate assimilation (biological process, GO:0000103)
- PAPSS1: involved in, ISS

sulfate transmembrane transport (biological process, GO:1902358)
- Slc26a11: involved in, IDA PMID:21593449

superoxide metabolic process (biological process, GO:0006801)
- NOS2: involved in, ISS
- SOD1: involved in, ISS

symbiont entry into host cell (biological process, GO:0046718)
- GAS6: involved in, ISS

telencephalon development (biological process, GO:0021537)
- BMP2: involved in, ISS

thiamine metabolic process (biological process, GO:0006772)
- ACP3: involved in, ISS

thrombin-activated receptor signaling pathway (biological process, GO:0070493)
- HPGD: involved in, ISS

thymus development (biological process, GO:0048538)
- FADD: involved in, ISS

tissue regeneration (biological process, GO:0042246)
- APOD: involved in, ISS

transcription by RNA polymerase III (biological process, GO:0006383)
- CRCP: involved in, ISS

transepithelial water transport (biological process, GO:0035377)
- CFTR: involved in, ISS

transforming growth factor beta receptor signaling pathway (biological process, GO:0007179)
- TGFB2: involved in, ISS
- TGFB1: involved in, ISS
- TGFBR1: involved in, ISS
- HPGD: involved in, ISS

transmission of nerve impulse (biological process, GO:0019226)
- SOD1: involved in, ISS

triglyceride catabolic process (biological process, GO:0019433)
- LPL: involved in, ISS

triglyceride-rich lipoprotein particle clearance (biological process, GO:0071830)
- APOE: involved in, ISS

tube formation (biological process, GO:0035148)
- VEGFA: involved in, ISS

ubiquinone metabolic process (biological process, GO:0006743)
- NQO1: involved in, ISS

vascular associated smooth muscle cell development (biological process, GO:0097084)
- RAMP2: involved in, ISS

vascular endothelial growth factor production (biological process, GO:0010573)
- TNF: involved in, ISS
- IL1B: involved in, ISS

vasculogenesis (biological process, GO:0001570)
- RAMP2: involved in, ISS

vasoconstriction (biological process, GO:0042310)
- A3RL34: involved in, ISS

very long-chain fatty acid metabolic process (biological process, GO:0000038)
- ACSL1: involved in, ISS

very-low-density lipoprotein particle clearance (biological process, GO:0034447)
- APOE: involved in, ISS

viral genome replication (biological process, GO:0019079)
- GAS6: involved in, ISS

visual learning (biological process, GO:0008542)
- APP: involved in, ISS

visual perception (biological process, GO:0007601)
- KCNK9: involved in, ISS

vitamin E metabolic process (biological process, GO:0042360)
- NQO1: involved in, ISS

vitamin K metabolic process (biological process, GO:0042373)
- NQO1: involved in, ISS

water transport (biological process, GO:0006833)
- MIP: involved in, ISS

wound healing, spreading of cells (biological process, GO:0044319)
- RHOA: involved in, ISS
- RHOC: involved in, ISS

xenobiotic catabolic process (biological process, GO:0042178)
- CRYZ: involved in, ISS

xenobiotic metabolic process (biological process, GO:0006805)
- AOX1: involved in, ISS
- FMO5: involved in, ISS
- AOX2: involved in, ISS
- AOX4: involved in, ISS

xylulose metabolic process (biological process, GO:0005997)
- DCXR: involved in, IDA PMID:11882650

zymogen activation (biological process, GO:0031638)
- F9: involved in, ISS

Organism: Cavia porcellus
